Set: KYSE-150
Species: Homo sapiens
Database: Harmonizome dataset GDSC Cell Line Gene Expression Profiles
Description: Human esophageal squamous cell carcinoma cell line; established from the poorly differentiated esophageal squamous cell carcinoma resected from upper (cervical) esophagus of a 49-year-old Japanese woman after receiving radiotherapy. (BRENDA Tissue and Enzyme Source Ontology, BTO_0002427)
Set type: cell line
Association: gene-cell line associations by differential expression of gene across cell lines
Measurement: gene expression by microarray

High expression (253):
ANKRD2, PRPF18, RANBP6, ATF3, SLC30A9, TAF1A, TRMT13, PTPN14, NOP16, CHUK, CSTF2, BLZF1, NIP7, STYXL1, KIN, TUBGCP5, GTPBP4, ZBTB6, CCNH, KCTD3, TMEM40, TIMM10B, PRPF38B, STAM2, HMGN4,
DARS2, RPS6KC1, PSMC3, TIMM23, FUBP3, PRPF4, ZBTB11, GPATCH2, MCTS1, CIAO2B, SDHD, NOC3L, JRKL, SSBP1, DHX16, WARS2, PFDN2, ZNF226, SNX19, ZNF165, PRMT3, CRK, SMUG1, LIAS, PPP2R5A,
SEC23IP, NUP160, TAF12, MRPL17, WDR3, UBE4A, MRPS18B, TFB2M, UCP1, CBLL1, MARCHF5, LYRM2, PIGA, EBNA1BP2, CYP51A1, PTER, GEMIN6, TVP23B, CTRB2, ZNF322P1, ZNF227, NECAP1, MRPL42, DDX47, WBP4,
HMGCR, EIF2B2, STAMBP, RNF25, ABT1, PUS3, PCNP, NEK4, IL11, MFN1, PFDN6, ZPR1, RBM12, ISG20L2, BCL7B, MTRF1, NAA30, BCAS2, CETN3, COPS5, RPE, ACOT13, SYNJ2BP, BBS10, MRS2,
DUSP11, PPP2CA, ERMP1, TASP1, FAM149B1, ALKBH1, RIPK1, PEX12, FJX1, AKTIP, CPSF6, UBE2V2, GART, TSG101, PRR3, ADAT1, TRDMT1, RPP21, RBM7, FBXO38, AHCTF1, POLR3F, DNAJC24, API5, GATAD1,
THAP10, TPRKB, CIAO1, DLG1, ANGEL2, RPP38, DST, NGDN, PPP1R11, GHITM, QTRT2, RBM48, PCID2, DYNC1LI1, PVR, TMED7, RRP15, FDX1, RRAS2, MRPS17, POLR2G, FBP2, METTL16, TMEM33, DPM2,
PSMD7, RWDD3, SNRNP27, EIF6, CLIP4, HCG4, WDR37, ATG3, IARS2, TMEM14A, GCC1, DERL2, APIP, BNIP1, PAFAH2, NAA35, GOSR2, ORC5, ADORA2B, TTC1, SURF2, RMDN1, MRPL33, RNF6, LIN7C,
UFL1, RANGRF, SLC35H1, YIPF4, MRPS16, UEVLD, SENP7, LIPT1, FBXO3, PREP, SLC31A2, H2AC11, DBR1, FAF2, ZNF274, YME1L1, CLIP1, KLF6, MAK16, ZKSCAN8, DZIP3, RBM34, MATCAP2, DNTTIP2, ABCF1,
PIH1D1, MAGOH, TMEM38B, HCCS, GMPR2, RRS1, AGTPBP1, CDC37, ARFIP1, UTRN, UBA6, AIMP1, TTC33, MYNN, NME7, EFHC1, MAGEA4, OSBPL11, EIF3I, CCDC91, ZNF225, TUSC2, C1QBP, GRAMD1C, MTERF1,
WDR74, RARS1, TGFB2, HSD17B6, ZNF235, HEATR1, MED17, PRKAG2, CTR9, MRPL28, FGF2, ZSCAN12, MRPS15, KDM4C, UTP11, NDUFS3, RPL26L1, EXT2, ATG4A, BMS1, NMT2, YRDC, COQ3, ARID4B, LDLR,
MLH1, SCFD1, TMEM9B

Low expression (336):
G6PC3, DHX40, LMF2, FBXO41, PLPPR2, ZFTRAF1, MEP1B, EXO1, CYFIP2, ZNF614, ID2, LDB1, RUNX3, CHRNA9, GSTM1, ALMS1, PLIN2, ZNF574, FAM50A, SERTAD3, CISH, APOA4, MSH5, ZSCAN16, NRIP2,
DXO, MUC1, TLR5, SATB1, STMN1, PPP6R2, ABCA1, CPNE7, SUMO2, PBX2, KAT6B, FUT4, CMTR1, NEFL, MYCNOS, PILRA, SLC12A7, HLTF, FGF12, CLK2, ST6GALNAC4, DNASE1, SLC16A7, GRM4, ZNF83,
SLC25A4, RBM14, RPS15A, DHCR7, TELO2, CCNF, RHOF, WDR62, GNE, TNFRSF11B, CEP131, AQP7, RPL27A, AFF3, ELP6, PPP2R5D, DENND3, SPDEF, ULK1, MAF, GPRASP3, RPS10, SLC13A2, SLC25A16, ACAT2,
CCDC33, CIT, CCDC9, LSP1, STRADA, DEXI, MRPL46, ABCG4, TBCD, GLRX, GNB3, MED26, CP, TALDO1, GATA2, THRA, A4GNT, RPRM, ZNF177, CD37, ESPL1, KLHL3, PAGE4, RPRD2, FARP1,
MYL4, PRRX2, FUT7, ARID3A, NAA80, GPC4, POU2F1, RPL39L, EPHA3, GRIA1, FFAR2, NCR2, PPP1R9A, TTTY1, TMSB4Y, ATP8B2, GSTA3, NFATC1, PSMD3, BRD2, DNAJC15, MXD4, SLC39A4, MRPL41, NUDT7,
ASTN2, HOXB13, ORC1, GRIN2D, RREB1, INSRR, NUCKS1, ATP6V0E2, GRP, TROAP, NAP1L4, TNXB, DTL, EPYC, EGLN2, CENPU, TENT5C, RGS2, SHC2, TGFB1I1, PBXIP1, SLC1A6, GSTM2, ARFGAP1, TK1,
NCAPD2, CNPY3, SLC6A6, MS4A3, PTPRN, SPAG5, EIF3FP2, ADD1, KLHL22, PIP4K2B, HOXD4, EHMT2, XRCC1, GPR12, GK2, PLK1, PODXL2, FBXO31, H3-3A, KLHL25, RPL41, XAB2, KIFC1, SEMA6D, CLSTN3,
DDX6, TGM5, GTF3C1, ADPRH, HMGB2, GYS1, RAB15, GYG2, NEIL3, NAP1L1, BICRAL, GFRA2, HNRNPU, FGL2, BAMBI, UBB, ZNF14, RAMP3, SMAD9, P3H3, SGCB, CLEC1B, SCCPDH, LRRN3, BAIAP3,
RNASE3, CALCOCO1, OPHN1, FLJ21369, DNMT3A, CYP3A43, TBC1D2B, CRYBG2, INPP5B, MUC5AC, VGLL3, KRT20, PRKAR2B, ABCA7, CFL1, TPSAB1, PRC1, VAMP1, CYB5R3, ZNF345, ACAA2, PCDHA10, GBA3, TRIM38, SAMM50,
CYP2J2, ATG14, ACAA1, ATF5, GTSE1, CLIC2, STARD7, RIPPLY3, OTUB1, CCNE1, RABEP2, MYL2, PPP1R12B, NLGN1, ADAP2, IGFBP4, PLOD1, LHX1, PLA2G2A, TOB2, CYTH2, ENPP3, GCDH, SLC19A3, SAA4,
PRKACB, PKM, PTMA, TSPO2, CHRM4, AKR7A2, KCNV2, H2AZ1, ZFR2, HUWE1, SLN, STK25, GIT1, NPY5R, NAGLU, TPT1, CEACAM3, JADE1, CCNG2, PHF1, SRRM2, HMGB1, DYNLT3, CHST5, ZNF767P,
PRR11, RNF38, PLK4, FHOD1, DIRAS3, TESC, GRPR, SSX5, DPYSL4, RIGI, SFTPD, ZNF350, CHN2, CNOT4, MGRN1, RBM4, HNRNPUL1, CCNA2, POMT1, IL1R2, HMGN2, NLRP3, SPARC, IKBKE, MDFIC,
YBX1, E2F1, CDH2, POLE, CD180, NCK2, DLEU2, G0S2, PDYN, MARCKSL1, ZNF764, ARHGEF17, NFKBIA, PTOV1, ZNF415, MKI67, PSORS1C2, ICMT, COL1A2, SGCE, SPEG, MAGED1, CLEC7A, LILRA4, DEPDC5,
QPRT, MTARC2, ARMCX3, MAPK3, RNF144A, RXRB, RCN3, OMD, CALY, PDZK1IP1, CDC25B
